Compounds and their targets, Probes & Drugs
Organism: Homo sapiens
Each line gives the genes, then the name.

SCN1A (biochemical pActivity 7.82); SCN2A (biochemical pActivity 7.82); SCN3A (biochemical pActivity 7.82) -> BREVETOXIN B
SCN1A (biochemical pActivity 8.1); SCN2A (biochemical pActivity 8.1); SCN3A (biochemical pActivity 8.1) -> PD182088
SCN2A (biochemical pActivity 4.02; cellular pActivity 4.02) -> PD189108
SCN2A (biochemical pActivity 4.14); SCN1A (biochemical pActivity 4.68); SCN3A (biochemical pActivity 4.68) -> PD189122
SCN2A (biochemical pActivity 4.28) -> PD189087
SCN2A (biochemical pActivity 4.39; cellular pActivity 4.39); SCN8A (cellular pActivity 4.49); NPY5R (cellular pActivity 7.47) -> PD189091
SCN2A (biochemical pActivity 4.42) -> PD189250
SCN2A (biochemical pActivity 4.49; cellular pActivity 4.5) -> PD189171
SCN2A (biochemical pActivity 4.4; cellular pActivity 4.4) -> PD189111
SCN2A (biochemical pActivity 4.5); SCN1A (biochemical pActivity 5.7); SCN3A (biochemical pActivity 5.7) -> PD189127
SCN2A (biochemical pActivity 4.67; cellular pActivity 4.67); SCN8A (cellular pActivity 4.71) -> PD189249
SCN2A (biochemical pActivity 4.75; cellular pActivity 4.75) -> PD189245
SCN2A (biochemical pActivity 4.76) -> PD189492
SCN2A (biochemical pActivity 4.76; cellular pActivity 4.76); SCN5A (biochemical pActivity 5.05; cellular pActivity 5.05) -> N-Butyl-N'-(4-methyl-benzoyl)-guanidine
SCN2A (biochemical pActivity 4.7; cellular pActivity 4.7) -> PD189092
SCN2A (biochemical pActivity 4.86; cellular pActivity 4.86); SCN5A (biochemical pActivity 5.1; cellular pActivity 5.1) -> PD189508
SCN2A (biochemical pActivity 4.89); SCN1A (biochemical pActivity 6.39); SCN3A (biochemical pActivity 6.39) -> PD189239
SCN2A (biochemical pActivity 4.89); SCN1A (biochemical pActivity 6.62); SCN3A (biochemical pActivity 6.62) -> PD189140
SCN2A (biochemical pActivity 4.92); SCN1A (biochemical pActivity 6.72); SCN3A (biochemical pActivity 6.72) -> PD189236
SCN2A (biochemical pActivity 5.0) -> PD189494
SCN2A (biochemical pActivity 5.02; cellular pActivity 5.03) -> PD189280
SCN2A (biochemical pActivity 5.04); SCN10A (biochemical pActivity 7.31; cellular pActivity 7.31) -> PD190005
SCN2A (biochemical pActivity 5.06; cellular pActivity 5.05) -> PD189212
SCN2A (biochemical pActivity 5.09) -> PD189178
SCN2A (biochemical pActivity 5.09); SCN10A (biochemical pActivity 8.22; cellular pActivity 8.22) -> PD189991
SCN2A (biochemical pActivity 5.0; cellular pActivity 5.0) -> PD189162
SCN2A (biochemical pActivity 5.0; cellular pActivity 5.0) -> PD189187
SCN2A (biochemical pActivity 5.0; cellular pActivity 5.0) -> PD189246
SCN2A (biochemical pActivity 5.12); SCN1A (biochemical pActivity 6.32); SCN3A (biochemical pActivity 6.32) -> PD189146
SCN2A (biochemical pActivity 5.14; cellular pActivity 5.14) -> PD189131
SCN2A (biochemical pActivity 5.19; cellular pActivity 5.19) -> PD189101
SCN2A (biochemical pActivity 5.21); SCN10A (biochemical pActivity 8.22; cellular pActivity 8.22) -> PD190011
SCN2A (biochemical pActivity 5.24); SCN1A (biochemical pActivity 7.19); SCN3A (biochemical pActivity 7.19) -> PD189158
SCN2A (biochemical pActivity 5.26; cellular pActivity 5.26) -> PD189501
SCN2A (biochemical pActivity 5.28; cellular pActivity 5.28) -> PD189112
SCN2A (biochemical pActivity 5.3); SCN10A (biochemical pActivity 8.52; cellular pActivity 8.52) -> PD189997
SCN2A (biochemical pActivity 5.34; cellular pActivity 5.34) -> PD189164
SCN2A (biochemical pActivity 5.36; cellular pActivity 5.36) -> PD189090
SCN2A (biochemical pActivity 5.36; cellular pActivity 5.36); SCN5A (biochemical pActivity 5.35; cellular pActivity 5.35) -> PD189263
SCN2A (biochemical pActivity 5.37; cellular pActivity 5.37); SCN5A (biochemical pActivity 5.63; cellular pActivity 5.63) -> PD189271
